Melanoma antigen gp75 (TYRP1)
Therapeutic Target Database, clinical trial target

Gene: TYRP1
Synonyms: Tyrosinaserelated protein 1; TYRP1; TRP; Glycoprotein 75; Catalase B; 5,6dihydroxyindole2carboxylic acid oxidase
Class: Tyrosinase
EC number: EC 1.14.18.-
Function: Oxidation of 5,6-dihydroxyindole-2-carboxylic acid (DHICA)into indole-5,6-quinone-2-carboxylic acid. May regulate or influence the type of melanin synthesized.

Drugs by highest clinical status
Phase 2: FLX-787 (activator)
Phase 1: Flanvotumab
